Transcription factor: GSC (goosecoid homeobox)
Species: Homo sapiens
Database: ChEA3 tissue library, prostate
Content: genes co-expressed with the factor in samples of this tissue

Co-expressed genes (300):
MRPL57, HPR, GAMT, ALOX15, RPL22L1, RGS9BP, CSAG1, LRFN1, CBX8, ZNF232, SMKR1, LRFN2, SLC25A11, STXBP5L, YIF1B, CSAG3, NEIL2, MAGEA6, MPP2, EID1, FAHD1, CYREN, SMIM45, TLCD1, ODAD3,
GTF2H2, FRAT2, TLE6, FOXRED2, MESP2, YWHAE, MCAT, TKFC, MAGEA3, ZBTB42, CISD3, ZNF511, PCCB, MAGEA2, ETV2, SRSF8, MAGEF1, NDN, FAM174C, ABCD1, ANTKMT, PRKACB, CSAG4, TMEM97, ARHGEF26,
SLC25A10, LYPD8, KLHL35, AIF1L, MKRN9P, RP5-1028K7.3, NUDT19, LHX2, TRPM2, GCAT, PDX1, PIERCE1, MME, MBLAC2, EEFSEC, HDDC3, NDUFB4, MAGEA12, GTF2A1, SOX8, NSMCE3, ZNF287, UFSP1, C11orf71, PNPO,
LRRC58, FAM218A, ASPHD1, TAFA4, MTCH2, OXLD1, EN2, CHCHD10, PAX1, GRK1, NDUFB10, CCDC177, PDHX, WNT10B, MB, HTR2C, AP002414.1, PNMA6A, GTF2E1, NUDT16L2P, APEH, SHBG, F12, POLRMTP1, P3H4,
CLDND2, ECHS1, GTF2H2B, MLX, PEX12, PUS3, DLL3, ABCA17P, TTLL12, RUVBL1, MAGEA2B, ZNHIT2, PIGW, MRM3, COL26A1, LDHD, RPL23, STK32C, ACOT2, NETO1, PODXL2, DDT, ATP4B, SHMT1, MRPS33,
LSM4, RP11-341B24.3, UQCRFS1, GPAM, NIPSNAP1, C1QBP, CMBL, ACY1, ACAD9, ELL3, CEBPA, PRDM12, RNF6, NHLRC4, BAMBI, REPIN1, FECH, C19orf73, EID2, SCAND1, RMDN3, THNSL1, SFXN1, MLST8, RP11-697E2.12,
PAK4, HSD17B10, ME1, ASNSP1, RP11-61N20.3, NLRP2, MPI, TBCA, ZP3, AP1S1, PRMT6, CBY3, MED29, COX5A, NUDT8, FKBP4, ETFA, PFKM, IL17D, MICU2, SYCE2, PCYT2, DHFR, DUSP9, TRUB1,
ZC2HC1C, MRPS27, PTGFR, FARSA, ABCC6P2, PAGE1, NALF2, NT5M, DLAT, MRPL34, RP11-266L9.4, MID1IP1, LNX2, DLD, ATP6V0E2, FZD9, GALR2, SPIN2B, RP11-178C3.1, SAP18, MRPL12, C9orf43, GATD3, LYSMD2, PRDX2,
POP4, DBT, GTF3A, SFXN4, JPT1, PRPS1, MRPL37, IGHV1OR15-6, RSPH14, ECHDC3, FADS2, RMI1, ADCK2, FANCF, PYCR3, SMIM10L1, CYB561, MMP15, KRT10-AS1, EEF1A2, PNMA3, RNF187, FAM81A, BSPRY, PIH1D2,
IFNL3P1, GTF2H2C, PTPMT1, RTN4RL2, MOCS1, PARVB, COA4, TOMM22, AIMP2, GSR, CNTNAP4, QRICH2, DTWD2, ISOC2, EMC6, CCDC87, ACAT1, SLC39A3, ECH1, SPC24, PRSS36, GPRASP2, NCBP2AS2, PNMA6B, ZNF239,
RPF1, KDM6A, AADAT, SLC39A8, NECAP1, POMP, MPC2, MRPL45, NKIRAS2, SEPTIN3, HOXC13, CDK8, RAB19, FBXO28, GALR3, AFG3L2, BARD1, ATP5F1C, MRPL40, HNRNPF, APRT, TST, CLPB, PEX11G, PEX16,
ALDH18A1, MPDU1, MRPL17, CCDC106, FOLH1, MRPL47, SLC25A33, RCN2, TXN2, ECI1, LMX1B, FBXL17, RP11-146E13.5, DNLZ, SLC27A2, NCAM2, MYO5BP2, NDUFAF8, DHRS13, TIMMDC1, PTER, CPT1A, RAB3A, SSX2IP, DNAJC30
